Transcription factor: ZNF521 (zinc finger protein 521)
Species: Homo sapiens
Database: ChEA3 tissue library, innate immunity
Content: genes co-expressed with the factor in samples of this tissue

Co-expressed genes (300):
PGAP4, RAB6B, AGAP1, DLG5, PCDHGB6, PCDHB2, ADGRL2, ST8SIA2, SEPTIN3, RBFOX2, SYT11, ANK2, ZNF536, ROBO1, SLAIN1, PAM, JAM2, DPYSL5, CTNND2, AUTS2, EFNB3, CACHD1, SDK1, SV2A, MAP6,
ZNF532, KIF3C, ZIC1, POU3F3, NREP, DPP10, SEMA6A, ABI2, KIF5A, DCLK2, KIAA1549L, MEX3A, MAPK10, SALL2, TRIM2, CRMP1, APBA2, ADGRB3, NCAM2, NMNAT2, PNMA2, DLG3, MN1, DZIP1, GRIA1,
VANGL2, ZIC4, STOX2, SYT13, KIF1A, CLIP3, ADCY1, FNBP1L, PTPRF, MAGI1, NEO1, DPYSL3, FEZ1, NAP1L3, PTPRD, DDAH1, PARD3B, FGF11, SOX9, GPM6B, CRB2, CORO2B, IGDCC4, DACH1, FMN2,
PIP4K2B, PAX3, ELMOD1, SOBP, TMEM178B, ADGRB2, SCN3B, KIF5C, KCNQ2, FAM171B, ZFYVE9, MYH10, TFAP2B, ARHGEF25, ZNF423, SLC35F1, NOVA2, KIAA1549, TTC3, TCAF1, PPFIA2, CXADR, SPTBN1, SNAP91, WNT3,
NRCAM, FAM171A1, MID1, PFN2, SCHIP1, DCX, POU3F2, EBF2, PCDHGB4, DAB2IP, BSN, CNN3, RP3-403A15.5, NCKAP1, SGCB, GRIA3, SNCAIP, PTPRN2, PDZRN3, ADGRL3, RGMB, UBE2QL1, RGS8, MEGF10, ARHGAP21,
SOX2, TUBB2B, EFNB2, CDH2, NOVA1, L1CAM, MPP2, NYAP1, ZNF853, CACNA2D1, TMEM132C, LRP4, MORN4, CASTOR3P, ATCAY, GRIA4, LMX1B, NLGN4X, IRX2, CACNG4, SBK1, NFASC, TEAD1, KIF26B, GPRASP2,
GPM6A, MAP2, PRR36, CASK, TRIM9, RFX4, GRIK5, FHOD3, JPH4, RCOR2, MAP9, NR2F2, DPYSL4, ZNF711, KAZN, DLG2, GOLGA2P10, ROBO2, PCDHB5, CHL1, DCLK1, TRIM67, SERTAD4, WASF3, PCDH10,
GNAO1, PNMA8A, NOL4, TENM2, SMARCA1, CSRNP3, PTPN21, MARK1, C14orf132, SOX11, NKAIN1, KIF3A, NDRG4, CPE, MAGI3, ELAVL2, IL17RD, SORBS1, USP22, KIAA0408, PAK3, ARHGAP35, BCL9, CADM3, KLHDC8A,
ABCA3, ZIC3, CNTN1, PEG3, IFT140, NCAN, SGCE, TUB, TENM3, CNTNAP2, ABAT, APLP1, POU3F4, MAPT, ASXL3, NLGN3, SHC3, RND2, PCDHGB7, CD24, SCRN1, KIF21A, GLI3, FIBIN, DBN1,
ZIC2, DAB1, ARK2C, TSPAN5, CPLX2, CELSR2, NPAS3, CLSTN1, TMEFF1, TAGLN3, ST8SIA1, BOC, TOX3, LRRC4B, MTURN, PPP2R2B, PLPPR4, RUNX1T1, MCF2L, CRISPLD1, SCN3A, TJP1, NFIX, NSG2, LRATD1,
GPRASP1, PGAP1, GNG2, SIX2, VAT1L, APC2, LRIG1, GPR161, SOX1, MLLT11, RCN1, PCDH7, TMEM35A, RBFOX1, LRRC4C, ENAH, PAK5, LDB2, AKAP6, NOS1AP, MBOAT2, FRRS1L, PRICKLE2, NRG3, PCDHB10,
RAB3C, NBEA, LYPD1, TMEM47, SLC17A6, EPB41L4B, LRRN3, FZD3, CADPS, CBX1, LRRTM2, B4GALNT4, IRX1, B3GALNT1, NUDT11, CADM4, PLXNA2, PKIA, AP2B1, RCN2, SYT1, FGFR1, PSD2, PTPRG, NRXN2
